type II pneumocyte differentiation (GO:0060510)
Mus musculus, miEAA, GO Annotations indirect mature

microRNAs (58):
mmu-miR-590-3p, mmu-miR-19b-3p, mmu-miR-31-5p, mmu-miR-876-5p, mmu-miR-494-3p, mmu-miR-344d-3p, mmu-miR-1943-5p, mmu-miR-466b-3p, mmu-miR-182-5p, mmu-miR-30e-5p, mmu-miR-452-3p, mmu-miR-344e-3p, mmu-miR-129-5p, mmu-miR-3473a, mmu-miR-5110, mmu-miR-329-3p, mmu-miR-882, mmu-miR-466d-3p, mmu-miR-1a-3p, mmu-miR-466e-3p, mmu-miR-466i-3p, mmu-miR-712-5p, mmu-miR-223-3p, mmu-miR-362-5p, mmu-miR-1264-3p,
mmu-miR-18a-5p, mmu-miR-29a-3p, mmu-miR-205-5p, mmu-miR-466o-3p, mmu-miR-346-3p, mmu-miR-467g, mmu-miR-15a-5p, mmu-miR-466a-3p, mmu-miR-215-5p, mmu-miR-5101, mmu-miR-190a-5p, mmu-miR-362-3p, mmu-miR-1948-3p, mmu-miR-29b-3p, mmu-miR-410-3p, mmu-miR-136-5p, mmu-miR-541-5p, mmu-miR-3065-5p, mmu-miR-466p-3p, mmu-miR-324-3p, mmu-miR-568, mmu-miR-297b-3p, mmu-miR-20a-5p, mmu-miR-3090-5p, mmu-miR-466c-3p,
mmu-miR-185-5p, mmu-miR-96-5p, mmu-miR-17-5p, mmu-miR-181a-5p, mmu-miR-133a-3p, mmu-miR-124-3p, mmu-miR-1b-5p, mmu-miR-466m-3p
